Organism: Saccharomyces cerevisiae S288C
Source: Saccharomyces Genome Database phenotype annotations

Genes whose perturbation gives this phenotype (1):
- ZDS1 (Zds1p): null, classical genetics, calcium added to medium, accumulation of cells with a 2C DNA content indicative of a G2 phase delay or arrest PMID:21712379

Phenotype: cell cycle progression in G2 phase: abnormal (calcium dichloride)
Parent terms: is a cell cycle progression in G2 phase: abnormal
